# prostaglandin H2 endoperoxidase reductase activity

Organism: Bos taurus
Source: Gene Ontology annotations
Aspect: molecular function
Evidence codes: EXP inferred from experiment; IEA electronic annotation; ISS sequence or structural similarity

Catalysis of the reaction: prostaglandin F2alpha + NADP+ = prostaglandin H2 + NADPH + H+.

Genes annotated directly (3):
- AKR1B1 (aldo-keto reductase family 1, member B1 (aldose reductase)): enables, ISS; IEA
- AKR1C3: enables, EXP PMID:1339268; IEA
- PRXL2B (peroxiredoxin like 2B): enables, IEA

Identifier: GO:0036130
Synonyms: PGH2 9,11-endoperoxidase; PGH2 9-,11-endoperoxide reductase
Parent terms: is a oxidoreductase activity, acting on the CH-OH group of donors, NAD or NADP as acceptor
